# L-phenylalanine biosynthetic process

Organism: Aspergillus nidulans FGSC A4
Source: Gene Ontology annotations
Aspect: biological process
Evidence codes: IBA biological aspect of ancestor; IEA electronic annotation; IMP mutant phenotype; ISO sequence orthology

The chemical reactions and pathways resulting in the formation of L-phenylalanine, the L-enantiomer of 2-amino-3-phenylpropanoic acid, i.e. (2S)-2-amino-3-phenylpropanoic acid.

Genes annotated directly (2):
- ANIA_06866 (chorismate mutase ARO7): involved in, IEA; ISO PMID:10428795
- ANIA_11135 (prephenate dehydratase PHA2): involved in, IBA; IEA | acts upstream of or within, IMP PMID:14732264; IMP PMID:16020782

Identifier: GO:0009094
Synonyms: L-phenylalanine anabolism; L-phenylalanine biosynthesis; L-phenylalanine formation; L-phenylalanine synthesis
Parent terms: is a aromatic amino acid biosynthetic process; is a erythrose 4-phosphate/phosphoenolpyruvate family amino acid biosynthetic process
